Organism: Homo sapiens
Source: ChEA3 tissue library, circulatory
Content: genes co-expressed with the factor in samples of this tissue

Co-expressed genes (300):
IFT80, RNASEL, SERINC1, ZNF25, IGIP, BNIP3L, PJA2, ZBTB41, ADD3, TRIQK, LHFPL6, BEND6, SH3YL1, MDFIC, DTWD1, RUFY3, FBXL3, MAN1A1, OXR1, USP33, SCRN3, PRKG1, SMIM14, DOCK11, HNMT,
TRIM23, LGR4, OSBPL8, CYBRD1, SSPN, FBXO25, PRRX1, PDGFRA, ZDHHC17, DDR2, FAM13A, KDM4C, ZNF470, ANGPTL1, RNASE4, PURA, DYRK2, EPS8, YAP1, RNF170, TCTN1, NIPAL2, TSNAX, LNPK, TMEM47,
FAM8A1, ACAP2, NCOA2, PPP1R12A, SLC2A5, EMC2, FRS2, NOTCH2NLA, TRIM2, TENT2, TBCK, KCNK10, ATXN1, STAMBPL1, SPIN3, NR3C1, AZI2, RASA2, APPL2, STEAP2, LPAR1, TTC14, GOLGA8N, FER, FBXO3,
ARHGAP12, DPYD, UGGT2, BLTP3B, NHLRC3, TBC1D23, STXBP5, VGLL3, MAP9, BICC1, BBS9, EEIG2, SLC22A15, TRPC1, TMOD2, ABCA1, SLC25A36, ZMYM6, PLEKHA2, NR1D2, TUT7, SCFD1, TBC1D32, ARHGEF6, SLC25A46,
MAP4K3, DMXL1, CNST, TTC3P1, ARNT, APLF, RP11-437B10.1, CALD1, MAML2, RBMS1P1, PHF3, AHR, MINDY2, UGCG, CTSO, ERI2, EPB41L2, CDK19, S100PBP, GSTM2, SOCS5, MTND2P26, DMXL2, EBF1, CLIP4,
TMEM167A, NHS, PRICKLE2, TMEM135, RMDN1, TUBE1, RIC1, SLC38A6, LRRN3, C1GALT1, DZIP3, CHMP1B2P, ZNF615, CC2D2A, CFH, BMPR1A, ATP8B4, EBF3, STX7, ITM2B, NBPF1, SNX13, MLH3, SPEF2, ABCA9,
SECISBP2L, ZNF514, BEST1, WDR5B, ZNF160, IRAK3, AP4E1, HIF1A, KCTD18, ZNF441, FGF7, GXYLT2, ATG12P2, TRAF5, CPQ, RAB31, TBC1D12, ELOVL2, ABCA8, MBD5, FAM151B, SESN3, STK3, FGL2, DYNC2H1,
NT5C2, BACH1, CCDC14, COL15A1, SP3, MR1, EFHC1, VMP1, NDRG1, ZNF148, COL3A1, AKAP11, ZSCAN30, CREBZF, BTAF1, CSF1R, SETD7, CPED1, ZNF233, ADGRL3, WDR41, FBXL5, SDC2, CCDC90B, FZD10,
CYP4V2, EDNRA, ZNF248, ZNF558, MON2, DHFR2, PPIP5K2, MAPK10, ZEB2, CLHC1, POLK, TRAF3IP2, TET2, TRAPPC11, NPHP3, CTBS, PRDM5, ESR1, TXNDC15, SLC30A9, PDE5A, BLTP1, DENND1B, DCAF6, FOXO3,
AC063976.7, CCDC144BP, IL1R1, ZBTB1, HCFC2, HYCC1, ETFDH, TBL1XR1, WDFY2, GK5, NAB1, ZNF528, DEPTOR, ARFIP1, VAMP4, KCNT2, GPCPD1, CATSPERT, PKD2, UMAD1, RMP64, ZDHHC20, PDK1, PTGFR, IGLV3-10,
TRPS1, SPOPL, C10orf53, HACD4, CCDC39, CREB1, JMY, OGT, LYST, TMEM45A, TET1, ATG2B, HELZ, RNF217, LONRF1, GPR137B, DSE, IBTK, FBXL4, MARCHF1, LNPEP, DMTF1, TASOR, VSTM4, LCA5,
PRLR, ZHX1, UBR2, RP1-130L23.1, NEK1, MYO1B, SCAMP1, PPIL3, CCDC80, TAOK1, GPR34, MAP3K2, IFT38, ESYT2, IGFL2, FSTL1, ZNF655, ZNF280D, MIA3, BCLAF3, FAM180B, IRAK1BP1, SLC35A5, SHOX2, GYPA

Transcription factor: CREBL2 (cAMP responsive element binding protein like 2)
